MIXL1 (Mix paired-like homeobox)
Homo sapiens, ChEA3 tissue library, adipose

Content: genes co-expressed with the factor in samples of this tissue

Co-expressed genes (300):
ARID3A C16orf54 RHD RAB12 ETFBKMT GPR85 SDC3 RP4-569D19.5 UBTFL9 GJD2 SPATA4 RP11-628J14.1 PCDHB1 GPR35 RPS3AP46 PCNX2 ZNF66 HMGN1P14 RP11-43P5.1 AC091493.1 RP11-473P24.2 PDGFA PAK3 MEMO1 RP11-93O17.2
KIAA1210 RPS2P45 SHOX MS4A10 RP11-334E6.2 RAD51C ZNF578 BCDIN3D CELF4 FGF18 RPGRIP1 CNKSR2 CTD-2062F14.2 LLNLF-187D8.1 SPATA17 CELF5 CD47 RIPPLY3 GBP1P1 MARVELD3 RP11-350G24.2 FAM234B KCNJ3 ELAVL3 TIAL1
ZNF280B ZNF527 STRIP2 CYCSP35 PPM1N RP11-480O10.2 GRM3 CFAP157 COA6 ERCC4 KSR2 MIR1915HG SLC60A2P1 ZNF284 HNF1B CDC42SE1 LANCL3 TRIM72 TOX4 PCDHB9 PGBD4 B3GAT2 SLITRK5 SHISA2 DCLRE1C
PRRT2 FGF8 RAD52 ASB15 KXD1 FGD1 ZNF70 RNASEH2B ZNF414 CACNA1A LRRC37A ZNF652 STK31 PPIL6 INTS6 CDKL1 CCNI2 CDH7 RP11-38O23.4 SLC30A7 LRRC4C SYT14 RSRC1 ALG14 CPNE5
WNT3 SYT12 BTBD9 MIA2 SLC25A48 PARD6B MPZL3 AFMID MYOG PITX1 KCNMB4 GDPGP1 CTD-2369P2.10 CCR4 MMACHC CPEB1 ZNF100 CTSLP2 RP5-994D16.11 SLX4IP EMX2 RP11-113I24.1 RUNDC1 PIGX MYO15A
EFR3B GPATCH2 ZNF688 AC073055.2 SLC15A1 ADH6 SLC26A4 DPP6 MTHFD2P1 TIMM50 ANKS1B DNMT3A DLX6 MYO3B DPF3 CNR2 GABBR2 SKIDA1 MAFF CD3G GRIN2A MARVELD2 SCUBE1 KBTBD7 SENP2
U2AF1L4 SYCP3 RUNX3 RP11-354K4.1 SUZ12P1 ZNF268 GINS4 RND2 KAT7 PPIAL4G ZNF333 HEPACAM SHROOM1 AMER3 FAM76A FAM110B MIMS1 SAMD12 VRK3 METTL2A PCSK6 ZSWIM1 ZNF836 TNFRSF13C MOGAT3
NTNG1 ZNF570 OSBPL6 TRIM59 NMD3 HAUS5 SLC41A2 AC000367.1 KCNMB1 PTGIR SERAC1 SRSF6 CDKAL1 ZBTB20 RP11-217O12.1 TTC39C ANK3 SRCIN1 CHST5 LRRC69 TBC1D7 RIC3 ZNG1E DNASE1 ONECUT2
CEP41 CYP1A2 NUDT6 SLC3A1 SULT1A1 KAT8 RBM41 TRIM41 WDR36 TBR1 ZNF546 BROX HDAC9 DCUN1D3 TRIM38 NPFFR1 IL5RA FAM110D OCLN EYA1 HINFP MRPS23 ADNP WDR31 PCDH17
USP28 ADRB1 PLEKHA3 ZDHHC2 BMPR1B MON1B PDZD7 NPAS3 EGLN3 TNFSF13B RNASEH1 GCNT4 BPNT1 AMMECR1 VDAC1P8 RP11-617J18.1 KLLN EPPK1 KIN METTL9 BIRC5 PPARA SCYL3 BTBD7P1 RP11-229P13.2
ZNF286B MIR9-1HG HACE1 NCALD SFI1 HSPA1B AL513523.1 AL513523.2 GPM6A PRRG3 B4GALT1 STAG2 PAX1 MS4A2 SLC17A8 ARL4A EEF1A1P14 RP11-503N18.5 PIGR CDIN1 CNNM2 APOBEC3D RBM23 ZC2HC1C PRKN
ARHGAP44 COMMD4 PIAS2 PXMP4 FBXO21 CEBPZOS PRCP CD226 FANK1 PLCE1 CACNG2 GPR157 EFCAB11 PDE11A LIPH ATP1B2 GCM1 FBXL17 NCAM1 NOG PRLHR CENPQ ACVR2B CAMK2B SLC14A1
